CORUM Protein Complexes
Organism: Homo sapiens
Source: Harmonizome
Proteins participating in complexes by manual literature curation

## COG1-COG8-COG2-COG3-COG4 subcomplex
Genes: COG1, COG2, COG3, COG4, COG8

## E2F4-p107-cyclinE complex
Genes: CCNE1, E2F4, RBL1

## Retn homohexamer complex
Genes: RETN

## DGCR8-NCL complex
Genes: DGCR8, NUCLEOLIN

## TEAD2-multiprotein complex
A protein complex that consists of the DNA binding protein TEAD-2 bound to 12 other polypeptides including the transcriptional coactivator YAP, the multi-PDZ domain protein MPDZ (also called MUPP1), a 14-3-3 domain protein, and others. (Gene Ontology, GO_0071147)
Genes: MPDZ, TEAD2, YAP1, YWHAQ

## Sororin-cohesin complex
Genes: CDCA5, PDS5A, PDS5B, RAD21, SMC1A, SMC3

## CDH1-SKP2 complex
Genes: CDH1, SKP2

## ITGA9-ITGB1-TNC complex
A protein complex that consists of an alpha9-beta1 integrin complex bound to the extracellular matrix protein tenascin. (Gene Ontology, GO_0071082)
Genes: ITGA9, ITGB1, TNC

## mSin3A-HDAC1-HDAC2 complex
Genes: HDAC1, HDAC2, SIN3A

## SHC-GRB2 complex
Genes: GRB2, SHC1

## SMAD3-SKI complex
Genes: SKI, SMAD3

## PKD2-FPC complex
Genes: PKD2, PKHD1

## ITGA5-ITGB1-ADAM15 complex
Genes: ADAM15, ITGA5, ITGB1

## Apoptosome
A multisubunit protein complex involved in the signaling phase of the apoptotic process. In mammals it is typically composed of seven Apaf-1 subunits bound to cytochrome c and caspase-9. A similar complex to promote apoptosis is formed from homologous gene products in other eukaryotic organisms. (Gene Ontology, GO_0043293)
Genes: APAF1, CYCS

## ITGA2b-ITGB3-CD9 complex
A protein complex that consists of an alphaIIb-beta3 integrin complex bound to the cell surface protein CD9. (Gene Ontology, GO_0071085)
Genes: CD9, ITGA2B, ITGB3

## RalBP1-CCNB1-AP2A-NUMB-EPN1 complex
Genes: CCNB1, EPN1, NUMB, RALBP1

## ARNT-HLF complex
Genes: ARNT, HLF

## TCL1(trimer)-AKT2 complex
Genes: AKT2, TCL1A

## BLM-RAD51L3-XRCC2 complex
Genes: BLM, RAD51D, XRCC2

## CNK1-SRC-RAF1 complex
Genes: CNKSR1, RAF1, SRC

## PU.1-TBP complex
Genes: SPI1, TBP

## Ksr1 complex (Ksr1, Mek, 14-3-3), unstimulated
Genes: KSR1, YWHAB, YWHAE, YWHAG, YWHAH, YWHAQ

## MMP-9-TIMP-1-LRP complex
Genes: LRP1, MMP9, TIMP1

## ITGB3-ITGAV-CD47 complex
A protein complex that consists of an alphav-beta3 integrin complex bound to CD47 (also known as IAP). (Gene Ontology, GO_0070357)
Genes: CD47, ITGAV, ITGB3

## SMAD3-VDR complex
Genes: SMAD3, VDR

## Neurotrophin-3-p75 complex
Genes: NGFR, NTF3

## Adiponectin homohexamer complex
Genes: ADIPOQ

## ITGA7-ITGB1-CD151 complex
A protein complex that consists of an alpha7-beta1 integrin complex bound to the tetraspanin CD151. (Gene Ontology, GO_0071060)
Genes: CD151, ITGA7, ITGB1

## ITGA6-ITGB4-FYN complex
A protein complex that consists of an alpha6-beta4 integrin complex bound to the Src family tyrosine kinase Fyn. (Gene Ontology, GO_0071098)
Genes: FYN, ITGA6, ITGB4

## Par-3-p75NTR complex
Genes: NGFR, PARD3

